Transcription factor: ZNF684 (zinc finger protein 684)
Species: Homo sapiens
Database: ChEA3 tissue library, colon
Content: genes co-expressed with the factor in samples of this tissue

Co-expressed genes (300):
GVQW1, RP11-231P20.2, RNF222, RAD9B, ZNF430, DNTTIP2, MLANA, PLEKHD1, KCNA7, FBXW10, TRIM73, NME7, PCDHA9, NPFFR1, CEACAM22P, KIR3DX1, LCLAT1, ACTR3B, OLA1P3, MRLN, CREG2, LDHAL6CP, XRCC2, ATP1B4, METTL6,
KCNMB3, ACBD7, TERB1, GTF2IP11, KIF6, DENND2C, MOBP, STK33, C12orf60, POLN, CCDC122, HNRNPA1P54, ST8SIA5, ZNF382, BCO2, AC008072.1, CTC-539A10.7, PGBD4, ZNF670-ZNF695, MTO1, SLC19A4P, ZNF37A, MAS1, GALR1, CFAP251,
CYB5R5, ZNF674, C2orf81, ZNF714, MEIOC, ZNF527, DRC8, MACROD2, CFAP74, LDHAL6A, PATE4, AC005176.2, DMC1, CCDC30, ZNHIT3, AL023806.1, WDR31, LIN28A, RBM28, MTRFR, C2orf92, ZNF557, TYW5, SSTR2, HNRNPA1P40,
SLC4A5, CYP3A43, ZC3H8, UNC80, RP11-354K4.1, EIF4E, CIMIP5, GPR83, FAM228B, HTN1, ATP8B5P, CRX, LYRM4, RP11-307A17.2, ZNF766, SAG, SLC25A30, KCNG4, UNC13C, INTU, PKD1L2, SCAND2P, METTL8, CFAP221, SFXN2,
CCDC148, ZNF780A, ZNF445, ZNF562, KLRD1, RP11-762H8.2, PDE12, HTN3, EFCAB3, KCNB1, LYRM7, TEX9, RP11-809N15.3, EPPIN, USP8, CFAP92, FAM241A, CATSPERG, MCF2L2, TMEM116, OPRM1, CRPPA, CIROZ, FAM227A, SLC22A25,
RPGRIP1L, SCD5, NIFKP4, PUS7L, CCDC38, RILPL1, GPR137C, SVOP, EFCAB6, FBXW12, TMC2, TOGARAM2, CA5B, RP11-346I3.2, TMEM192, CMSS1, C8orf34, CTCFL, MYLK3, CHRM5, NANOG, KIAA2012, ZNF470, DNAJC28, L3MBTL4,
WTIP, CLN5, SLC4A8, RP11-77H9.1, SLC26A8, KCNJ14, ZNF726, RPS6KA5, SLC35E3, SPATA6L, ANKRD20A19P, PPIAL4G, FAM221A, SLC27A5, RPAP2, MORC4, AC000367.1, VWA5B1, GADL1, AC007040.11, YWHAQP5, RP5-1063M23.3, CDC20B, ZNF620, CORIN,
DNAH11, POU5F2, DMBT1L1, ACOXL, NRDE2, TCTN1, PAAF1, ASB3, ANKLE1, ZNF99, FGF13, POTEI, TSPAN10, DRC3, ELMOD1, ZNF431, AP002962.1, CYP46A1, SEC14L3, ZNF850, SLC36A2, KYNU, ZBTB8B, OR7D2, CYP4F8,
TCF23, HELB, SLC7A14, CCDC125, AKR1B15, CCDC144A, ZNF480, FRRS1L, ZNF234, CA6, TPTE2P2, KCNV1, RGSL1, TRMT9B, ZBTB8A, CA14, SHISA9, PLA2G2C, ABCA13, SRD5A1, USP49, CDH12, RP11-574M7.1, TSPAN19, ZNF26,
AP4S1, MIPOL1, RP11-586D19.1, SPACA9, PPP5D1P, CACNB4, TMEM213, LRGUK, ZNF492, ASB18, ICA1L, CATSPER2P1, RP11-169L17.3, ZFP82, PDZD9, CSMD3, CEP43, CEP135, GLIPR1L2, ZNF471, ZNF793, CTB-167G5.6, MORN3, GRK4, FRMPD2,
SLFN12L, ZNF383, ADAM32, NEDD4, ERVW-1, STK3, PINLYP, UQCRHL, IQCF3, HINFP, SLC1A6, ZSCAN30, GTF2IP7, CDIN1, RP5-1000K24.2, ZNF37BP, FAM47E, ZNF555, TPTE, FCF1, SV2C, SKA1, SCRG1, ZYG11A, FAR2P1,
SLC35D4, FTO, CCDC144CP, ZNF286B, CACNA1A, RP1-34L19.1, AP003068.18, RP11-820K3.3, A2ML1, DELEC1, C12orf76, ZNF713, GRM6, ZDHHC15, ZNF619, WDPCP, ITGB3BP, TIGD1, CNDP1, FAM151B, TTC7B, RP11-624J6.2, MYCBPAP, TPH2, WHAMMP2
